Signal Transduction
Homo sapiens, Harmonizome dataset Reactome Pathways 2014

The cellular process in which a signal is conveyed to trigger a change in the activity or state of a cell. Signal transduction begins with reception of a signal (e.g. a ligand binding to a receptor or receptor activation by a stimulus such as light), or for signal transduction in the absence of ligand, signal-withdrawal or the activity of a constitutively active receptor. Signal transduction ends with regulation of a downstream cellular process, e.g. regulation of transcription or regulation of a metabolic process. Signal transduction covers signaling from receptors located on the surface of the cell and signaling via molecules located within the cell. For signaling between cells, signal transduction is restricted to events at and within the receiving cell. (Gene Ontology, GO_0007165)

Link: http://www.reactome.org/PathwayBrowser/#/R-HSA-162582
Set type: pathway

Genes (2061):
A2M, AATF, ABCA4, ABI1, ABI2, ABR, ACKR1, ACKR2, ACKR3, ACKR4, ACVR1B, ACVR1C, ACVR2A, ACVR2B, ADAM10, ADAM12, ADAM17, ADCY1, ADCY10, ADCY2, ADCY3, ADCY4, ADCY5, ADCY6, ADCY7,
ADCY8, ADCY9, ADCYAP1, ADCYAP1R1, ADGRE1, ADGRE2, ADGRE3, ADGRE5, ADH1A, ADH1C, ADH4, ADM, ADM2, ADORA1, ADORA2A, ADORA2B, ADORA3, ADRA1A, ADRA1B, ADRA1D, ADRA2A, ADRA2B, ADRA2C, ADRB1, ADRB2,
ADRB3, AGO1, AGO2, AGO3, AGO4, AGRN, AGT, AGTR1, AGTR2, AKAP13, AKR1B10, AKR1C1, AKR1C3, AKR1C4, AKT1, AKT1S1, AKT2, AKT3, ALDH1A1, ALDH1A2, ALDH1A3, AMER1, AMOT, AMOTL1, AMOTL2,
ANXA1, AP2A1, AP2A2, AP2B1, AP2M1, AP2S1, APBB1IP, APC, APH1A, APH1B, APLN, APLNR, APOA1, APOA2, APOA4, APOB, APOC2, APOC3, APOE, APP, ARAP1, ARAP2, ARAP3, ARHGAP1, ARHGAP10,
ARHGAP11A, ARHGAP11B, ARHGAP12, ARHGAP15, ARHGAP17, ARHGAP18, ARHGAP19, ARHGAP20, ARHGAP22, ARHGAP23, ARHGAP24, ARHGAP25, ARHGAP26, ARHGAP28, ARHGAP29, ARHGAP30, ARHGAP31, ARHGAP32, ARHGAP33, ARHGAP35, ARHGAP36, ARHGAP39, ARHGAP4, ARHGAP40, ARHGAP44,
ARHGAP45, ARHGAP5, ARHGAP6, ARHGAP8, ARHGAP9, ARHGDIA, ARHGDIB, ARHGDIG, ARHGEF1, ARHGEF11, ARHGEF12, ARHGEF16, ARHGEF17, ARHGEF18, ARHGEF2, ARHGEF25, ARHGEF3, ARHGEF4, ARHGEF6, ARHGEF7, ARHGEF9, ARRB1, ARRB2, ASH2L, ATF1,
ATP2A1, ATP2A2, ATP2A3, ATP6AP1, ATP6V0A1, ATP6V0A2, ATP6V0A4, ATP6V0B, ATP6V0C, ATP6V0D1, ATP6V0D2, ATP6V0E1, ATP6V0E2, ATP6V1A, ATP6V1B1, ATP6V1B2, ATP6V1C1, ATP6V1C2, ATP6V1D, ATP6V1E1, ATP6V1E2, ATP6V1F, ATP6V1G1, ATP6V1G2, ATP6V1G3,
ATP6V1H, AVP, AVPR1A, AVPR1B, AVPR2, AXIN1, AXIN2, AXL, B4GALT1, BAD, BAIAP2, BAMBI, BCAR1, BCL2L11, BCL9, BCL9L, BCO1, BCO2, BCR, BDKRB1, BDKRB2, BEX3, BMP2, BMPR1A, BMPR1B,
BMPR2, BOC, BRAF, BRK1, BRS3, BTC, BTRC, C3, C3AR1, C5, C5AR1, C5AR2, CAB39, CAB39L, CALCA, CALCB, CALCR, CALCRL, CALM1, CAMK2A, CAMK4, CASP2, CASP3, CASP9, CASR,
CAV1, CBL, CBY1, CCDC88C, CCK, CCKAR, CCKBR, CCL11, CCL16, CCL17, CCL19, CCL2, CCL20, CCL21, CCL22, CCL23, CCL25, CCL27, CCL28, CCL3, CCL3L1, CCL4, CCL5, CCL7, CCNC,
CCND1, CCNT1, CCNT2, CCR1, CCR10, CCR2, CCR3, CCR4, CCR5, CCR6, CCR7, CCR8, CCR9, CCRL2, CD19, CD28, CD55, CD80, CD86, CDC37, CDC42, CDC73, CDH5, CDK1, CDK5,
CDK8, CDK9, CDKN1A, CDKN1B, CDKN2B, CDON, CER1, CGA, CGN, CHD8, CHEK1, CHN1, CHN2, CHRDL1, CHRM1, CHRM2, CHRM3, CHRM4, CHRM5, CHUK, CLPS, CLTA, CLTB, CLTC, CMA1,
CNGA1, CNGB1, CNR1, CNR2, CNTN1, COL4A1, COL4A2, COL4A3, COL4A4, COL4A5, COL6A1, COL6A2, COL6A3, COL6A5, COL6A6, COL9A1, COL9A2, COL9A3, CPT1A, CPT1B, CRABP1, CRABP2, CREB1, CREBBP, CRH,
CRHR1, CRHR2, CRK, CRKL, CSF2, CSF2RA, CSF2RB, CSH1, CSK, CSN2, CSNK1A1, CSNK1E, CSNK1G2, CSNK2A1, CSNK2A2, CSNK2B, CTBP1, CTBP2, CTNNA1, CTNNB1, CTNNBIP1, CTNND1, CUL1, CUL3, CUL5,
CX3CL1, CX3CR1, CXCL1, CXCL10, CXCL11, CXCL12, CXCL13, CXCL16, CXCL2, CXCL3, CXCL5, CXCL6, CXCL8, CXCL9, CXCR1, CXCR2, CXCR3, CXCR4, CXCR5, CXCR6, CXXC4, CYBA, CYBB, CYFIP2, CYP26A1,
CYP26B1, CYP26C1, CYSLTR1, CYSLTR2, DAAM1, DACT1, DAGLA, DAGLB, DEPDC1B, DEPDC7, DERL2, DGKA, DGKB, DGKD, DGKE, DGKG, DGKH, DGKI, DGKK, DGKQ, DGKZ, DHH, DHRS3, DHRS4, DHRS9,
DISP2, DKK1, DKK2, DKK4, DLAT, DLC1, DLD, DLK1, DLL1, DLL4, DNAL4, DNER, DNM1, DNM2, DNM3, DOCK1, DOK1, DRAP1, DRC4, DRD1, DRD2, DRD3, DRD4, DRD5, DTX1,
DTX2, DTX4, DUSP3, DUSP4, DUSP6, DUSP7, DVL1, DVL2, DVL3, DYNC2H1, DZIP1, E2F1, E2F3, E2F4, E2F5, ECT2, EDN1, EDN2, EDN3, EDNRA, EDNRB, EEF2K, EFCAB7, EGF, EGFR,
EIF4B, EIF4E, EIF4EBP1, EIF4G1, ELK1, ELMO1, ELMO2, EP300, EPN1, EPS15, EPS15L1, ERBB2, ERBB3, ERBB4, ERBIN, EREG, ERLEC1, ESR1, EVC, EVC2, F11R, F2, F2R, F2RL1, F2RL2,
F2RL3, FABP5, FAM13A, FAM13B, FBXW7, FCER2, FER, FES, FFAR1, FFAR2, FFAR3, FFAR4, FGA, FGB, FGD1, FGD2, FGD3, FGD4, FGF1, FGF10, FGF16, FGF17, FGF18, FGF19, FGF2,
FGF20, FGF22, FGF23, FGF3, FGF4, FGF5, FGF6, FGF7, FGF8, FGF9, FGFR1, FGFR2, FGFR3, FGFR4, FGG, FKBP1A, FLT1, FLT4, FN1, FNTA, FNTB, FOXH1, FOXO1, FOXO3, FOXO4,
FPR1, FPR2, FPR3, FRAT1, FRAT2, FRS2, FRS3, FSHB, FSHR, FST, FSTL1, FSTL3, FURIN, FUZ, FYN, FZD1, FZD10, FZD2, FZD3, FZD4, FZD5, FZD6, FZD7, FZD8, FZD9,
GAB1, GAB2, GABBR1, GABBR2, GAL, GALR1, GALR2, GALR3, GAS1, GAST, GCG, GCGR, GDI1, GDI2, GFAP, GH1, GH2, GHR, GHRH, GHRHR, GHRL, GHSR, GIP, GIPR, GLI1,
GLI2, GLI3, GLP1R, GLP2R, GMIP, GNA11, GNA12, GNA13, GNA14, GNA15, GNAI1, GNAI2, GNAI3, GNAL, GNAO1, GNAQ, GNAS, GNAT1, GNAT2, GNAT3, GNAZ, GNB1, GNB2, GNB3, GNB4,
GNB5, GNG10, GNG11, GNG12, GNG13, GNG2, GNG3, GNG4, GNG5, GNG7, GNG8, GNGT1, GNGT2, GNRH1, GNRH2, GNRHR, GNRHR2, GPBAR1, GPC1, GPC2, GPC3, GPC4, GPC5, GPC6, GPER1,
GPR132, GPR161, GPR17, GPR18, GPR31, GPR37, GPR37L1, GPR39, GPR4, GPR55, GPR65, GPR68, GPRC6A, GRAP, GRAP2, GRB10, GRB2, GRB7, GREM2, GRK1, GRK2, GRK5, GRM1, GRM2, GRM3,
GRM4, GRM5, GRM6, GRM7, GRM8, GRP, GRPR, GSK3A, GSK3B, GUCA1A, GUCA1B, GUCA1C, GUCY2D, GUCY2F, GZMB, H2AB1, H2AC14, H2AC18, H2AC20, H2AC4, H2AC6, H2AC7, H2AX, H2AZ1, H2BC1,
H2BC11, H2BC12, H2BC12L, H2BC13, H2BC14, H2BC15, H2BC17, H2BC21, H2BC26, H2BC3, H2BC4, H2BC5, H2BC9, H3-3A, H3-4, H3C1, H3C15, H4C1, HBEGF, HCAR1, HCAR2, HCAR3, HCRT, HCRTR1, HCRTR2,
HDAC1, HDAC10, HDAC11, HDAC2, HDAC3, HDAC4, HDAC5, HDAC6, HDAC7, HDAC8, HDAC9, HEBP1, HECW1, HES1, HES5, HEY1, HEY2, HEYL, HGS, HHAT, HHIP, HIF1A, HRAS, HRH1, HRH2,
HRH3, HRH4, HSD17B1, HSD17B6, HSP90AA1, HSPB1, HSPG2, HTR1A, HTR1B, HTR1D, HTR1E, HTR1F, HTR2A, HTR2B, HTR2C, HTR4, HTR5A, HTR6, HTR7, IAPP, IFT122, IFT140, IFT172, IFT52, IFT57,
IFT88, IGF1, IGF1R, IGF2, IHH, IKBKB, IL17RD, IL2, IL2RA, IL2RB, IL2RG, IL3, IL3RA, IL5, IL5RA, IL6, IL6R, IL6ST, INHBA, INHBB, INPP5B, INS, INSL3, INSL5, INSR,
INTU, IQCE, IRAK1, IRS1, IRS2, IRS4, ITCH, ITGA2B, ITGAV, ITGB3, ITGB3BP, ITPR1, ITPR2, ITPR3, ITSN1, JAG1, JAG2, JAK1, JAK2, JAK3, JUN, JUNB, JUP, KALRN, KAT2A,
KAT2B, KAT5, KDR, KIDINS220, KIF3A, KIF7, KISS1, KISS1R, KIT, KITLG, KL, KLB, KLHL12, KMT2D, KNG1, KRAS, KREMEN1, KREMEN2, LATS1, LATS2, LCK, LDLR, LEF1, LEO1, LEP,
LEPR, LFNG, LGR4, LGR5, LGR6, LHB, LHCGR, LINGO1, LPAR1, LPAR2, LPAR3, LPAR4, LPAR5, LPAR6, LPL, LRAT, LRIG1, LRP1, LRP10, LRP12, LRP2, LRP5, LRP6, LRP8, LTB4R,
LTB4R2, LYN, MAG, MAGED1, MAML1, MAML2, MAML3, MAMLD1, MAP2K1, MAP2K2, MAP2K5, MAP3K7, MAPK1, MAPK11, MAPK12, MAPK13, MAPK14, MAPK3, MAPK7, MAPK8, MAPKAP1, MAPKAPK2, MAPKAPK3, MATK, MC1R,
MC2R, MC3R, MC4R, MC5R, MCF2, MCF2L, MCHR1, MCHR2, MDK, MDM2, MEF2A, MEF2C, MEN1, METAP1, METAP2, MFNG, MGLL, MIB1, MIB2, MIR150, MIR181C, MIR200B, MIR200C, MIR206, MIR26A1,
MIR26A2, MIR302A, MIR34A, MIR34B, MIR34C, MIR449A, MIR449B, MIR449C, MIR92B, MKNK1, MKS1, MLN, MLNR, MLST8, MMP3, MMP9, MOB1A, MOB1B, MOV10, MTMR4, MTNR1A, MTNR1B, MTOR, MYC, MYD88,
MYO7A, MYO9A, MYO9B, NAPEPLD, NCF1, NCF2, NCF4, NCK1, NCK2, NCKAP1, NCOR1, NCOR2, NCSTN, NEDD4, NEDD4L, NEDD8, NET1, NEURL1, NEURL1B, NFATC1, NFKB1, NFKBIA, NGEF, NGF, NGFR,
NLK, NMB, NMBR, NMS, NMT1, NMT2, NMU, NMUR1, NMUR2, NOG, NOS3, NOTCH1, NOTCH2, NOTCH3, NOTCH4, NOTUM, NPB, NPBWR1, NPBWR2, NPFF, NPFFR1, NPFFR2, NPHP4, NPS, NPSR1,
NPW, NPY, NPY1R, NPY2R, NPY4R, NPY5R, NR4A1, NRAS, NRG1, NRG2, NRG3, NRG4, NRP1, NRP2, NTRK1, NTRK2, NTS, NTSR1, NTSR2, NUMB, OBSCN, OCRL, OFD1, OMG, OPHN1,
OPN1LW, OPN1MW, OPN1SW, OPN3, OPN4, OPN5, OPRD1, OPRK1, OPRL1, OPRM1, OR10A2, OR10A3, OR10A4, OR10A5, OR10A6, OR10A7, OR10AC1, OR10AD1, OR10AG1, OR10C1, OR10D3, OR10D4P, OR10G2, OR10G3, OR10G4,
OR10G6, OR10G7, OR10G8, OR10G9, OR10H1, OR10H2, OR10H3, OR10H4, OR10H5, OR10J1, OR10J3, OR10J4, OR10J5, OR10J6P, OR10K1, OR10K2, OR10P1, OR10Q1, OR10R2, OR10S1, OR10T2, OR10V1, OR10W1, OR10X1, OR10Z1,
OR11A1, OR11G2, OR11H1, OR11H2, OR11H4, OR11H6, OR11H7, OR11L1, OR12D2, OR12D3, OR13A1, OR13C2, OR13C3, OR13C4, OR13C5, OR13C8, OR13C9, OR13D1, OR13F1, OR13G1, OR13H1, OR13J1, OR14A16, OR14A2, OR14C36,
OR14I1, OR14J1, OR14K1, OR14L1, OR1A1, OR1A2, OR1B1, OR1C1, OR1D2, OR1D4, OR1D5, OR1E1, OR1E2, OR1E3, OR1F1, OR1F12P, OR1F2P, OR1G1, OR1I1, OR1J1, OR1J2, OR1J4, OR1K1, OR1L1, OR1L3,
OR1L4, OR1L6, OR1L8, OR1M1, OR1N1, OR1N2, OR1P1, OR1Q1, OR1S1, OR1S2, OR2A1, OR2A12, OR2A14, OR2A2, OR2A25, OR2A4, OR2A5, OR2A7, OR2AE1, OR2AG1, OR2AG2, OR2AJ1, OR2AK2, OR2AP1, OR2AT4,
OR2B11, OR2B2, OR2B3, OR2B6, OR2B8, OR2C1, OR2C3, OR2D2, OR2D3, OR2F1, OR2F2, OR2G2, OR2G3, OR2G6, OR2H1, OR2H2, OR2I1, OR2J1, OR2J2, OR2J3, OR2K2, OR2L13, OR2L2, OR2L3, OR2L5,
OR2L8, OR2M2, OR2M3, OR2M4, OR2M5, OR2M7, OR2S2, OR2T1, OR2T10, OR2T11, OR2T12, OR2T2, OR2T27, OR2T29, OR2T3, OR2T33, OR2T34, OR2T35, OR2T4, OR2T5, OR2T6, OR2T7, OR2T8, OR2V1, OR2V2,
OR2W1, OR2W3, OR2W5, OR2W6P, OR2Y1, OR2Z1, OR3A1, OR3A2, OR3A3, OR3A4P, OR4A15, OR4A16, OR4A47, OR4A4P, OR4A5, OR4A8, OR4B1, OR4C11, OR4C12, OR4C13, OR4C15, OR4C16, OR4C3, OR4C45, OR4C46,
OR4C5, OR4C6, OR4D1, OR4D10, OR4D11, OR4D2, OR4D5, OR4D6, OR4D9, OR4E1, OR4E2, OR4F15, OR4F17, OR4F21, OR4F3, OR4F4, OR4F5, OR4F6, OR4K1, OR4K13, OR4K14, OR4K15, OR4K17, OR4K2, OR4K3,
OR4K5, OR4L1, OR4M1, OR4M2, OR4N2, OR4N4, OR4N5, OR4P4, OR4Q2, OR4Q3, OR4S1, OR4S2, OR4X1, OR4X2, OR51A2, OR51A4, OR51A7, OR51B2, OR51B4, OR51B5, OR51B6, OR51D1, OR51E1, OR51E2, OR51F1,
OR51F2, OR51G1, OR51G2, OR51H1, OR51I1, OR51I2, OR51J1, OR51L1, OR51M1, OR51Q1, OR51S1, OR51T1, OR51V1, OR52A1, OR52A4P, OR52A5, OR52B2, OR52B4, OR52B6, OR52D1, OR52E1, OR52E2, OR52E4, OR52E5, OR52E6,
OR52E8, OR52H1, OR52I1, OR52I2, OR52J3, OR52K1, OR52K2, OR52L1, OR52L2P, OR52M1, OR52N1, OR52N2, OR52N4, OR52N5, OR52P1, OR52R1, OR52W1, OR52Z1, OR56A1, OR56A3, OR56A4, OR56A5, OR56B1, OR56B2, OR56B4,
OR5A1, OR5A2, OR5AC1, OR5AC2, OR5AK2, OR5AK3P, OR5AL1, OR5AN1, OR5AP2, OR5AR1, OR5AS1, OR5AU1, OR5B12, OR5B17, OR5B2, OR5B21, OR5B3, OR5C1, OR5D13, OR5D14, OR5D16, OR5D18, OR5F1, OR5G3, OR5H1,
OR5H14, OR5H15, OR5H2, OR5H6, OR5I1, OR5J2, OR5K1, OR5K2, OR5K3, OR5K4, OR5L1, OR5L2, OR5M1, OR5M10, OR5M11, OR5M3, OR5M8, OR5M9, OR5P2, OR5P3, OR5T1, OR5T2, OR5T3, OR5V1, OR5W2,
OR6A2, OR6B1, OR6B2, OR6B3, OR6C1, OR6C2, OR6C3, OR6C4, OR6C6, OR6C65, OR6C68, OR6C70, OR6C74, OR6C75, OR6C76, OR6F1, OR6J1, OR6K2, OR6K3, OR6K6, OR6M1, OR6N1, OR6N2, OR6P1, OR6Q1,
OR6S1, OR6T1, OR6V1, OR6X1, OR6Y1, OR7A10, OR7A17, OR7A2P, OR7A5, OR7C1, OR7C2, OR7D2, OR7D4, OR7E24, OR7G1, OR7G2, OR7G3, OR8A1, OR8B12, OR8B2, OR8B3, OR8B4, OR8B8, OR8D1, OR8D2,
OR8D4, OR8G1, OR8G2P, OR8G5, OR8H1, OR8H2, OR8H3, OR8I2, OR8J1, OR8J2, OR8J3, OR8K1, OR8K3, OR8K5, OR8S1, OR8U1, OR8U3, OR8U8, OR8U9, OR9A1P, OR9A2, OR9A4, OR9G1, OR9G4, OR9G9,
OR9I1, OR9K2, OR9Q1, OR9Q2, OS9, OXER1, OXGR1, OXT, OXTR, P2RY1, P2RY10, P2RY11, P2RY12, P2RY13, P2RY14, P2RY2, P2RY4, P2RY6, P4HB, PAG1, PAK1, PAK2, PAK3, PARD3, PARD6A,
PARP1, PCSK5, PCSK6, PDE10A, PDE11A, PDE1A, PDE1B, PDE1C, PDE2A, PDE3A, PDE3B, PDE4A, PDE4B, PDE4C, PDE4D, PDE6A, PDE6B, PDE6G, PDE7A, PDE7B, PDE8A, PDE8B, PDGFA, PDGFB, PDGFC,
PDGFD, PDGFRA, PDGFRB, PDHA1, PDHB, PDHX, PDK1, PDK2, PDK3, PDK4, PDPK1, PDYN, PENK, PF4, PFN1, PGF, PGR, PHLPP1, PHLPP2, PIK3C3, PIK3CA, PIK3CB, PIK3CD, PIK3CG, PIK3R1,
PIK3R2, PIK3R3, PIK3R4, PIK3R5, PIK3R6, PIP5K1B, PLA2G4A, PLAT, PLB1, PLCB1, PLCB2, PLCB3, PLCB4, PLCG1, PLEKHG2, PLEKHG5, PLG, PLXNB1, PMCH, PMEPA1, PNLIP, PNOC, POFUT1, POGLUT1, POMC,
PORCN, PPARD, PPBP, PPEF1, PPM1A, PPP1CA, PPP1CB, PPP1CC, PPP1R15A, PPP1R1B, PPP2CA, PPP2CB, PPP2R1A, PPP2R1B, PPP2R5A, PPP2R5B, PPP2R5C, PPP2R5D, PPP2R5E, PPP3CA, PPP3CB, PPP3CC, PPP3R1, PPY, PRDM4,
PRICKLE1, PRKAA1, PRKAA2, PRKAB1, PRKAB2, PRKACA, PRKACB, PRKACG, PRKAG1, PRKAG2, PRKAG3, PRKAR1A, PRKAR1B, PRKAR2A, PRKAR2B, PRKCA, PRKCB, PRKCD, PRKCE, PRKCG, PRKCH, PRKCI, PRKCQ, PRKCZ, PRKG1,
PRKG2, PRL, PRLH, PRLHR, PRLR, PROK1, PROK2, PROKR1, PROKR2, PSAP, PSEN2, PSENEN, PSMA1, PSMA2, PSMA3, PSMA4, PSMA5, PSMA6, PSMA7, PSMA8, PSMB1, PSMB10, PSMB11, PSMB2, PSMB3,
PSMB4, PSMB5, PSMB6, PSMB7, PSMB8, PSMB9, PSMC1, PSMC2, PSMC3, PSMC4, PSMC5, PSMC6, PSMD1, PSMD10, PSMD11, PSMD12, PSMD13, PSMD14, PSMD2, PSMD3, PSMD4, PSMD5, PSMD6, PSMD7, PSMD8,
PSMD9, PSME1, PSME2, PSME3, PSME4, PSMF1, PTAFR, PTCH1, PTCH2, PTEN, PTGDR, PTGDR2, PTGER1, PTGER2, PTGER3, PTGER4, PTGFR, PTGIR, PTH, PTH1R, PTH2, PTH2R, PTHLH, PTK2, PTK2B,
PTPN1, PTPN11, PTPN6, PTPRU, PXN, PYGO1, PYGO2, PYY, QRFP, QRFPR, RAB6A, RAC1, RAC2, RAC3, RACGAP1, RAF1, RALA, RALB, RALBP1, RALGDS, RAMP1, RAMP2, RAMP3, RAP1A, RAP1B,
RAPGEF1, RAPGEF3, RAPGEF4, RARA, RARB, RARG, RASA1, RASGRF2, RASGRP1, RASGRP2, RBBP5, RBL1, RBP1, RBP2, RBP3, RBP4, RBPJ, RBX1, RCVRN, RDH10, RDH11, RDH12, RDH13, RDH14, RDH16,
RDH5, RDH8, RELA, RFNG, RGR, RGS1, RGS10, RGS11, RGS12, RGS14, RGS17, RGS18, RGS19, RGS2, RGS20, RGS21, RGS4, RGS6, RGS7, RGS8, RGS9, RGS9BP, RHEB, RHO, RHOA,
RHOB, RHOBTB1, RHOBTB2, RHOC, RHOD, RHOF, RHOG, RHOH, RHOJ, RHOQ, RHOT1, RHOT2, RHOU, RHOV, RICTOR, RIPK2, RIT1, RIT2, RLBP1, RLN2, RLN3, RNF111, RNF146, RNF41, RNF43,
ROCK1, ROCK2, ROR1, ROR2, RPE65, RPGRIP1L, RPS27A, RPS6, RPS6KA1, RPS6KA2, RPS6KA3, RPS6KA5, RPS6KB1, RPS6KB2, RPTOR, RRH, RSPO1, RSPO2, RSPO3, RSPO4, RTN4, RUVBL1, RXFP1, RXFP2, RXFP3,
RXFP4, RXRA, RXRB, RXRG, RYK, S100B, S1PR1, S1PR2, S1PR3, S1PR4, S1PR5, SAA1, SAG, SAV1, SCRIB, SCT, SCTR, SCUBE2, SDC1, SDC2, SDC3, SDC4, SDR16C5, SDR9C7, SEL1L,
SERPINE1, SFRP1, SFRP2, SH2B1, SH2B2, SH2B3, SH2D2A, SH3GL2, SH3KBP1, SHB, SHC1, SHC2, SHC3, SHH, SKI, SKIL, SKP1, SLC24A1, SMAD1, SMAD2, SMAD3, SMAD4, SMAD5, SMAD6, SMAD7,
SMAD9, SMARCA4, SMO, SMPD2, SMURF1, SMURF2, SNW1, SNX3, SOCS1, SOCS3, SOCS6, SORCS3, SOS1, SOS2, SOST, SP1, SPHK1, SPOP, SPOPL, SPP1, SPRY1, SPRY2, SQSTM1, SRC, SRGAP1,
SRGAP2, SRGAP3, SST, SSTR1, SSTR2, SSTR3, SSTR4, SSTR5, ST3GAL3, ST3GAL4, ST3GAL6, STAM, STAM2, STARD13, STARD8, STAT1, STAT3, STAT5A, STAT5B, STAT6, STK11, STK3, STK4, STRA6, STRADA,
STRADB, STRAP, STUB1, SUCNR1, SUFU, SYDE1, SYDE2, SYK, SYVN1, TAAR1, TAAR2, TAAR3P, TAAR5, TAAR6, TAAR8, TAAR9, TAB2, TAC1, TAC3, TACR1, TACR2, TACR3, TAGAP, TAS1R1, TAS1R2,
TAS1R3, TAS2R1, TAS2R10, TAS2R13, TAS2R14, TAS2R16, TAS2R19, TAS2R20, TAS2R3, TAS2R30, TAS2R31, TAS2R38, TAS2R39, TAS2R4, TAS2R40, TAS2R41, TAS2R42, TAS2R43, TAS2R45, TAS2R46, TAS2R5, TAS2R50, TAS2R60, TAS2R7, TAS2R8,
TAS2R9, TBL1X, TBL1XR1, TBXA2R, TCF4, TCF7, TCF7L1, TCF7L2, TCIRG1, TEC, TERT, TFDP1, TFDP2, TGFB1, TGFBR1, TGFBR2, TGIF1, TGIF2, THBS1, THBS2, THBS3, THBS4, THEM4, TIAM1, TIAM2,
TJP1, TJP2, TLE1, TLE2, TLE3, TLE4, TLE5, TLN1, TLR9, TMED2, TMED5, TNKS, TNKS2, TNRC6A, TNRC6B, TNRC6C, TP53, TRAF6, TRAT1, TRH, TRHR, TRIB3, TRIM33, TRIO, TRIP10,
TRPC3, TRPC6, TRPC7, TRRAP, TSC1, TSC2, TSHB, TSHR, TTC21B, TTR, TULP3, TYK2, UBA52, UBB, UBC, UBE2D1, UBE2D3, UBE2M, UCHL5, ULK3, USP15, USP34, USP8, USP9X, UTS2,
UTS2B, UTS2R, VANGL2, VAV1, VAV2, VAV3, VCP, VEGFA, VEGFB, VEGFC, VEGFD, VIP, VIPR1, VIPR2, VPS26A, VPS29, VPS35, VWF, WASF1, WASF2, WASF3, WDR19, WDR35, WIF1, WLS,
WNT1, WNT10A, WNT10B, WNT11, WNT16, WNT2, WNT2B, WNT3, WNT3A, WNT4, WNT5A, WNT5B, WNT6, WNT7A, WNT7B, WNT8A, WNT8B, WNT9A, WNT9B, WWC1, WWOX, WWP1, WWTR1, XCL1, XCL2,
XCR1, XIAP, XPO1, YAP1, YES1, YWHAB, YWHAE, YWHAZ, ZFYVE16, ZFYVE9, ZNRF3
